Natural Killer cell:Undefined
Homo sapiens, Enrichr library CellMarker Augmented 2021

Set type: marker genes of a cell type
Resource: http://biocc.hrbmu.edu.cn/CellMarker/

Genes (78):
ZAP70, FCGR3A, FCGR2A, SELL, NCR2, LAIR1, FLT3, CD244, TIGIT, PTPRC, SIGLEC7, LY9, CCR4, KLRK1, CD4, CD226, CCR6, ITGA2, CD68, LAMP1, CXCR1, TBX21, IL2, CD160, KIT,
FCGR3B, SPN, KLRD1, CD38, LRRC36, RUNX1, CD69, CD3E, IL12RB1, NCAM1, KLRF1, GZMB, NCR1, KLRG1, IL18, IL15, GATA3, NCR3, CD81, FASLG, CD7, IL12RB2, BAAT, IL21R, ITGAM,
ITGAE, IL2RB, GEM, ITGA4, IL17RA, KLRB1, FCGR2C, GZMA, CD8A, NFIL3, IL7R, SLAMF6, TOX, CD3G, MME, B3GAT1, CXCR3, IL18R1, CCR1, CD3D, CD27, ID2, CD34, KLRC1, IL33R,
DPP4, ITGAX, FCGR2B
